# PMID29671355-Compound-27

Organism: Homo sapiens
Source: Probes & Drugs

Targets (11):
- HDAC1 (histone deacetylase 1): cellular pActivity 6.87
- HDAC10 (histone deacetylase 10): cellular pActivity 6.87
- HDAC11 (histone deacetylase 11): cellular pActivity 6.87
- HDAC2 (histone deacetylase 2): cellular pActivity 6.87
- HDAC3 (histone deacetylase 3): cellular pActivity 6.87
- HDAC4 (histone deacetylase 4): cellular pActivity 6.87
- HDAC5 (histone deacetylase 5): cellular pActivity 6.87
- HDAC6 (histone deacetylase 6): cellular pActivity 6.87
- HDAC7 (histone deacetylase 7): cellular pActivity 6.87
- HDAC8 (histone deacetylase 8): cellular pActivity 6.87
- HDAC9 (histone deacetylase 9): cellular pActivity 6.87
